metallo-sulfur cluster assembly (GO:0031163)
Drosophila melanogaster, FlyEnrichr library GO Biological Process 2018

Set type: genes annotated to a Gene Ontology biological process

Genes (16):
IscU, Nubp1, CG32500, galla-2, CG17683, Ciao1, CG13623, CG8043, Nubpl, MagR, Nubp2, ABCB7, CIAPIN1, bcn92, fh, Hsc20
